outer kinetochore
Bos taurus, Gene Ontology annotations

The region of a kinetochore most external to centromeric DNA; this outer region mediates kinetochore-microtubule interactions.

Identifier: GO:0000940
Synonyms: condensed chromosome outer kinetochore; condensed nuclear chromosome outer kinetochore; outer kinetochore of condensed chromosome; outer kinetochore of condensed nuclear chromosome
Parent terms: is a protein-containing complex; part of kinetochore
Child terms with annotated genes: MIS12/MIND type complex (3); Ndc80 complex (4); Knl1/Spc105 complex (2)
Aspect: cellular component
Evidence codes: IBA biological aspect of ancestor; IEA electronic annotation; ISS sequence or structural similarity

Genes annotated directly (6):
- SKA2 (spindle and kinetochore associated complex subunit 2): part of, IEA; ISS; IBA
- LOC132343308 (spindle and kinetochore-associated protein 2-like): part of, IEA; IBA
- A0A3Q1MUD5: part of, IEA; IBA
- SPDL1 (spindle apparatus coiled-coil protein 1): part of, IBA; IEA; ISS
- SKA3 (spindle and kinetochore associated complex subunit 3): part of, IEA; ISS; IBA
- SKA1 (spindle and kinetochore associated complex subunit 1): part of, ISS; IBA

Genes annotated directly: part of, IEA (8):
BUB1, BUB1B, KNL1, MIS12, NDC80, PLK1, SPC24, SPC25

Further genes annotated to more specific terms (4):
DSN1, ZWINT, PMF1, NUF2
